microRNA set: Ckap4
Species: Mus musculus
Database: miEAA, NPInter mature

microRNAs (13):
mmu-miR-20a-3p, mmu-miR-324-3p, mmu-miR-17-3p, mmu-miR-691, mmu-miR-467a-3p, mmu-miR-106b-3p, mmu-miR-106a-5p, mmu-miR-335-3p, mmu-miR-290a-3p, mmu-miR-292a-3p, mmu-miR-20b-3p, mmu-miR-93-3p, mmu-miR-6240
